Organism: Mus musculus
Source: miEAA, miRTarBase mature

microRNAs (4):
- mmu-let-7b-5p
- mmu-miR-30e-5p
- mmu-miR-34b-5p
- mmu-miR-717

microRNA set: Zfp174
